Organism: Homo sapiens
Source: Harmonizome dataset CCLE Cell Line Gene CNV Profiles
Set type: cell line
Association: gene-cell line associations by copy number variation of gene across cell lines
Measurement: copy number variation by microarray

High copy number (578):
DCDC1 DNAJC24 RCN1 PAX6 IMMP1L ELP4 FAM86C2P STAM DOC2GP NUDT8 NDUFV1 ACY3 TBX10 GSTP1 ALDH3B2 ALDH3B1 MIR4691 NDUFS8 TCIRG1 KMT5B CHKA C11orf24 PLEKHM2 PAX6-AS1 UNC93B1
GOLGA7B CRTAC1 SFRP5 ZFYVE27 LRP5 HTR1F CGGBP1 TCIM PDGFC PSMG4 HTRA4 TM2D2 LOC100130964 THAP1 MIR4469 RNF170 ADAM9 MPPED2 ADAM32 BAG4 IDO1 IDO2 CHMP2B POU1F1 MIR4795
SLC22A23 VGLL3 PLEKHA2 ADAM2 ADAM18 CHRNA6 CHRNB3 FNTA HOOK3 HGSNAT POMK POTEA RHOD LSM1 ERLIN2 LOC728024 PLPBP ADGRA2 CADM2 TESMIN GAL PIAS1 UNC5D ASH2L STAR
MRPL21 CPT1A PPP6R3 EIF4EBP1 IRS4 BEX4 SGO2 MMD ATF6 TACC1 TOM1L1 COX11 KDM2A LINC03042 NSD3 PLPP5 LETM2 DDHD2 STXBP4 HLF GJA1 GOT1L1 ADRB3 TCEAL7 TCEAL8
TCEAL5 BEX2 BEX3 TCEAL9 COL4A5 IGHMBP2 LINC02089 TBC1D32 MRGPRD KIF2B RAB11FIP1 BRF2 MRGPRF NR2F2 MIR1469 CD44 CA10 SPATA8 RAG1 RAG2 IFTAP TRAF6 BAK1 LINC00336 GGNBP1
ZBTB9 PHF1 MIR5004 CUTA SYNGAP1 SNX29P2 LEMD2 MLN IP6K3 LINC01016 TEAD4 LOC100294145 MIR3973 COMMD9 PRR5L LDLRAD3 KIFC1 SDHAP1 HLA-DOA HLA-DPA1 HLA-DPB1 TPCN2 HLA-DPB2 ZNF654 C3orf38
FADD UQCC2 ANO1 CTTN OR5D13 BRD2 HLA-DMA HLA-DMB SFRP1 OR5D18 OR5L1 OR5D14 LOC285847 CLPSL2 MIR5690 ARMC12 LHFPL5 ETV7 TRIM44 FJX1 PFDN6 ZBTB22 WDR46 TAPBP RPS18
DAXX B3GALT4 RGL2 SNORD12 SNORD12C SNORD12B ZFAS1 DDX27 ZNFX1 STAU1 CSE1L FGFR1 ZMAT4 MIR548K PPFIA1 FAM238C HLA-DQB2 HLA-DQA2 PSMB8 PSMB8-AS1 TAP2 PSMB9 TAP1 RXRB COL11A2
SLC39A7 MIR219A1 HSD17B8 HCG25 RING1 VPS52 ITPR3 SRPK1 SLC26A8 BRPF3 PXT1 PNPLA1 KCTD20 GOLGA7 GINS4 MAPK13 MAPK14 GPAT4 FGF4 FGF3 FANCE RPL10A UBE2V1 PEDS1-UBE2V1 PEDS1
HLA-DOB BNIP5 STK38 NKX6-3 MIR486-1 PAMR1 SLC1A2 KCNB1 TULP1 DEF6 TCP11 TEAD3 PPARD TRERNA1 PTGIS TAF11 SNRPC SPATA2 SRSF3 MIR3925 RNF114 POF1B ZNF76 TMEM236 ARFGEF2
SCUBE3 SMIM19 MYEOV MIR1275 ACTG1P4 SPDEF SLC9A8 GRM4 ILRUN CDKN1A SNAI1 VDAC3 LTO1 FGF19 CCND1 RAB9B ANKS1A PACSIN1 RPS10 B4GALT5 PLAT AMY2B HMGA1 SMIM29 BLTP3A
RAB44 DKK4 ADNP DPM1 KCNG1 BCAS4 CEBPB MOCS3 HCG23 BTNL2 HLA-DRA SLC20A2 PTPN1 OR4C15 ZCCHC18 LOC286437 PLP1 LINC01270 NUDT3 RPS10-NUDT3 AP3M2 PPIL1 C6orf89 PI16 CPNE5
OR4A15 POLB MIR645 PSMD10 HCG9 FKBP5 OR4C16 TMEM31 GLRA4 ESX1 FAM199X TRIM51HP MTCH1 TRIM48 CLPS MID2 TCEAL1 TCEAL4 TCEAL3 MORF4L2 MORF4L2-AS1 OR4A16 DRP2 TIMM8A CENPI
TAF7L RIPOR3 TBC1D22B ANK1 CCDC167 CMTR1 TRIM40 TRIM15 TRIM10 ATG4A COL4A6 VSIG1 TRIM26 PARD6B HLA-L BEND6 TSBP1 FGD2 IKBKB TRIM31 HLA-C HSD17B7 CCDC190 PPP1R11 POLR1H
RNF39 TSC22D3 KHDRBS2 HLA-J ABT1 RAB23 BAG2 POLR1HASP ARMCX5-GPRASP2 GPRASP1 ARMCX5 GPRASP3 GPRASP2 NXF4 TMSB15A HCG18 HCG17 TEX13A OR4C46 PIM1 HNRNPH2 GLA RNF8 BTN3A1 BTN2A2
BTN3A2 MIR4462 HLA-DQB1 H2AC6 H2BC4 HFE H1-6 H4C3 H2AC4 H3C2 H4C2 LYZL1 H3C3 H2BC3 HMGN4 RNF5 AGPAT1 AGER GPSM3 PBX2 MUC21 MUC22 NOTCH4 TRIM38 H1-1
RGS4 KAT6A ZNF322 H1-2 OR10C1 CSTF2 TRIM39 TRIM39-RPP21 TCEAL6 RAB40AL LINC00630 BEX5 NXF5 ZMAT1 TCEAL2 BEX1 ARMCX6 ARMCX1 EGFL8 DDR2 OR2H1 MAS1L CLPSL1 MDGA1 HLA-B
OR4A5 NOX1 TNMD SRPX2 SYTL4 RPL36A-HNRNPH2 ARMCX4 RPL36A BTK OR12D2 OR11A1 OR12D3 TEX13B H3C8 KIAA1586 H2BC10 H4C8 ENPP4 H3C7 H4C7 H4C6 H2BC9 TDRD6 PLA2G7 SLC25A27
H3C6 TMEM217 H2AC8 H2BC8 H1-3 COL21A1 H4C1 H3C1 PPT2-EGFL8 PRRT1 PPT2 FKBPL LOC100507547 RPP21 HCG11 BTN1A1 LOC285819 GLO1 RLIG1 BTN2A1 MUCL3 HMGCLL1 BTN2A3P PSORS1C2 CDSN
C6orf15 HCG27 SLC25A53 PSORS1C1 POU5F1 TCF19 PSORS1C3 ZC3H11D NUF2 LOC100132735 BMP5 MIR586 CCHCR1 MIR4642 MIR1298 MIR1911 ZNF451 TMTC3 CEP290 H1-4 ARMCX2 ARMCX3 NXF3 H2BC5 GABBR1
ZFP57 MOG UBD HLA-F LINC01015 OR2H2 SNORD32B IFITM4P HLA-F-AS1 HLA-G KITLG LOC554223 HCG4 SCAND3 NFATC2 MIR3194 TSPAN6 BTBD9 ANKRD66 OR5V1 RUNX2 ENPP5 MYLIP MIR4639 CYP39A1
H2BC6 H4C4 H2BC7 H3C4 H4C5 H2AC7 GTF2H4 MIR4640 DDR1 VARS2 SFTA2 H2AC2P H2BC1 H2AC1 DST SLC17A4 SLC17A1 PRPS1 SLC17A2 SPATS1 PRSS16 H2AC11 H4C9 H2BC12 H2BC11
LOC100270746 H2AC12 MIR3143 MIR1264 MIR1912 SNORA35 MIR764 RCAN2 MRPL14 SLC29A1 MICA OR2B3 OR2J3 LINC03040 TRIM27 RAB40A LOC401242 ZNF311 OR2W1 LOC100129636 MIR4647 NFKBIE SLC35B2 HSP90AB1 DRC5
TMEM151B GPX5 STMND1

Low copy number (772):
HACL2, AOC1, SYDE1, SAMM50, MIR3664, SHANK2-AS1, SLC47A1, MIR4450, USO1, NAAA, SDAD1, RCHY1, ODAPH, CDKL2, THAP6, PPEF2, SCARB2, CXCL10, CXCL11, CXCL9, NUP54, STBD1, ART3, MRPL1, SOWAHB,
CCNG2, ANXA3, COG2, CCNI, SEPTIN11, MIEF2, SMCR8, LLGL1, FLII, ALKBH5, EVPLL, TBC1D28, FBXW10, TVP23B, FOXO3B, ZNF286B, SACK1G, ALDH3A2, MIR33B, ATPAF2, SREBF1, SMCR5, TOM1L2, MFAP4, B9D1,
MIR1180, RNF112, MAPK7, EPN2-IT1, CRTAP, PLD6, COPS3, AREG, G3BP2, PARD3B, CDRT15, MGC12916, MIR3684, ADH1A, PCNAP1, EIF4E, ADH5, ADH4, METAP1, COX10, CDRT15P1, SLC5A10, CNOT6L, ELAC2, LINC01094,
MED9, RASD1, SHMT1, TOP3A, TRIM16L, DRG2, DRC3, EPN2-AS1, KRT16P3, FLCN, BTC, MPRIP, FAM47E-STBD1, TXLNB, MIR4731, ADH6, COX10-DT, PARM1, MEIS3P1, ZSWIM7, ADORA2B, CDRT4, TBC1D26, CDRT15P2, MIR1288,
UBB, SNORD49A, SNORD65, SNORD49B, TRPV2, CENPV, ZNF287, ZNF624, PIGL, SNHG29, EPHA7, LYZL4, NCOR1, MYO15A, FAM106C, CCDC144A, SYNE1, SNCA-AS1, MMRN1, ZNF443, PRPSAP2, STPG2, SLC47A2, KRT17P5, AKAP10,
GID4, CXCL13, CDRT15L2, PDHA2, CCDC144CP, LINC00670, MAMDC2, TTLL5, SHROOM3, CDRT7, LOC100507053, TTC19, TVP23C, EPN2, LRRC75A, MYOCD, KCNJ18, KCNJ12, DHRS7B, CCDC144NL, UGDH-AS1, SMIM14, BMPR1B, SMARCAD1, FAM47E,
PMP22, HS3ST3B1, ATOH1, LGALS9B, RAP1GDS1, SNCA, ULK2, UBE2K, NT5M, TEKT3, MTRNR2L1, FLJ36000, FAM27E5, NATD1, SHANK2, PDLIM5, RAI1, MIR767, MIR105-1, MIR105-2, FBXW10B, MECP2, LINC02693, TMEM11, TPTE2P1,
GABRQ, SPECC1, MIR3202-2, MIR3202-1, IRAK1, MIR718, L1CAM, IDS, MAGEA1, ZNF275, ATP6AP1, SLC10A3, GDI1, FAM50A, PLXNA3, LAGE3, BRCC3, CMC4, FUNDC2, MTCP1, RAB39B, FATE1, CETN2, TNFRSF13B, MAGEA8,
TVP23C-CDRT4, TMEM187, BGN, EOLA1-DT, RPL10, SNORA70, EOLA1, TAFAZZIN, DNASE1L1, SYT12, CTAG2, SMIM9, CLIC2, ALDH3A1, VMA21, GPR50, MIR4330, CNGA2, MTMR1, MTM1, HMGB3, ARHGAP44, MAGEA3, MAGEA4, MIR452,
HS3ST3A1, MIR2114, EOLA2-DT, SSR4, PDZD4, HCFC1, NAA10, RENBP, AVPR2, ARHGAP4, ZFP92, MIR744, FEM1A, FSTL5, FAM3A, G6PD, IKBKG, SNORA36A, MIR664B, SNORA56, TMEM185A, HPGDS, ZNF286A, MAGEA12, MAGEA10,
MIR5688, MYLK2, TPX2, EOLA2, FMR1-AS1, FMR1, DUSP9, OPN1LW, PLXNB3, SRPK3, IDH3G, PNCK, SLC6A8, BCAP31, ABCD1, MAGEA11, TREX2, ZNF18, DNAH9, DKC1, MIR3193, ID1, COX4I2, BCL2L1, CD99L2,
HM13-AS1, DUSP15, HCK, FOXS1, LOC100533997, MAGEA5P, GABRE, CCDC158, TSPAN5, FMR1NB, CCNQ, EMD, FRAS1, MAP2K3, PASD1, GAB3, F8, MIR548G, MCTS2, PRRG3, LINC00028, RETREG1, HM13, CCM2L, COMMD7,
CSAG1, SLITRK4, SOAT1, TEX28, OPN1MW, OPN1MW2, TKTL1, GRAP, TM9SF4, REM1, DEFB124, SPANXB1, MPP1, POFUT1, PLAGL2, TSPYL3, DEFB123, XKR7, PDRG1, TTLL9, CADM2-AS2, JPH3, MAPRE1, DHCR7, FLJ42102,
DEFB122, DEFB121, SPANXC, LDOC1, VBP1, SOX3, LINC00632, CDR1, C20orf203, MAGEC2, SPANXN4, UBE2NL, MIR509-1, MIR509-3, MIR510, MIR509-2, MIR891B, MIR888, MIR891A, MIR890, MIR514B, MIR508, MIR507, MIR506, MIR548I4,
SLITRK2, ATP2B3, BPIFB2, BPIFA4P, BPIFA2, BPIFB6, BPIFB3, NADSYN1, KRTAP5-7, KRTAP5-8, KRTAP5-10, KRTAP5-11, KRTAP5-9, MIR548O2, MAGEC3, BPIFA1, BPIFB1, KIF3B, ASXL1, LOC149950, KLHDC4, MIR892A, MIR892B, DNMT3B, SNORD61,
NFS1, ROMO1, MAP7D3, FHL1, ADGRG4, CD40LG, BRS3, MIR934, ARHGEF6, HTATSF1, UBL4A, TRIM64B, MAGEA6, SPANXN3, LOC100129216, MIR514A3, MIR514A2, HAUS7, INTS6L, ZNF449, SMIM10L2A, SNTA1, RBM39, SUN5, RBMX,
GPR101, BPIFA3, RBM12, C20orf173, BPIFB4, CDK5RAP1, SLC9A6, MMGT1, LINC00892, SRD5A1P1, MAGEC1, MIR505, CXorf66, MIR320D2, ZNF341, PXMP4, COL18A1, ETDB, ZIC3, CPNE1, SPAG4, ERGIC3, CEP250, MAP2K4, CT83,
CHMP4B, SLC6A14, AGTR2, FGF13, CT45A6, SPANXD, SPANXN1, C20orf144, NECAB3, E2F1, ACTL10, GDF5, HOXD3, HOXD1, MIR10B, HAGLR, HOXD4, NOL4L, LAMTOR1, MIR3165, FOLR3, IL18BP, RNF121, LOC100133315, SACK1C,
PEMT, SPANXN2, SPATA31C1, EIF2S2, NORAD, ENPP6, PNMA5, ZNF75D, ZDHHC9, RAB33A, CT55, SMIM10L2B, CBFA2T2, MIR4755, RALY, MIR1277, MIR504, FGF13-AS1, SAGE1, VGLL1, MIR1246, LINC01116, MIR1258, CIRSR, SP9,
LINC01305, SCRN3, MMP24, FOLR2, FOLR1, INPPL1, PHOX2A, PDK1, ASIP, MTX2, HOXD11, HOXD9, HOXD12, HOXD8, HOXD-AS2, HOXD10, AHCY, EIF6, HNRNPA3, DEFB116, NSDHL, FKBP7, MAP1LC3A, SCAND1, MIR644A,
TP53INP2, DYNLRB1, PIGU, LINC00629, PLAC1, MIR450B, MIR542, MIR450A1, MIR503HG, MIR450A2, MIR424, MIR503, PHF6, CCDC160, MIR92A2, MIR18B, MIR19B2, MIR106A, MIR20B, MIR363, XPNPEP2, SASH3, AIFM1, ZNF280C, UTP14A,
SLC25A14, RBMX2, GPR119, RTL8C, RTL8B, RTL8A, SMIM10, IL13RA1, SLC25A5, ZCCHC12, PGRMC1, SLC25A5-AS1, NCOA6, DEFB115, PHF20, SOWAHD, RPL39, SNORA69, CWC22, UPF3B, RNF113A, NKAP, UQCC1, MCF2, RAPGEF4-AS1,
METTL8, SLC25A12, DLX2, DYNC1I2, EVX2, HOXD13, TRPC4AP, CDCA7, LRTOMT, ANAPC15, NUMA1, PROCR, EDEM2, OR5AK4P, OR5AK2, DCAF17, GPC4, USP26, TFDP3, OR13H1, NFE2L2, MIR3128, ENOX2, HMGB3P1, MYH7B,
MIR499A, GSS, MIR499B, ACSS2, IFT70A, PJVK, IFT70B, MRPL16, CHRNA1, WIPF1, TTN-AS1, RBM45, TMEM255A, NKAPP1, ZBTB33, CNBD2, MIR514A1, ITCH, HPRT1, BCORL1, APLN, PABIR2, PABIR3, MOSPD1, LINC01106,
MS4A3, OOSP2, LONRF3, CLPB, UBE2E3, F9, NUP35, UBE2A, NDUFA1, RHOXF1, STEEP1, MIR766, NEUROD1, DNAJC10, FRZB, OLA1, GPR155, GORASP2, AAR2, EPB41L1, LNPK, OR5M1, GAD1, HS6ST2-AS1, IGSF1,
ARHGAP36, PNMA3, OR9G4, OR5AP2, OR9G1, OR9G9, OR5AR1, ATF2, LAMP2, MIR933, ATP5MC3, AGPS, PLEKHA3, OR10V1, PRKRA, CHN1, ATP1B4, KLHL13, ELF4, MAP3K20-AS1, CBLIF, MS4A2, FER1L4, WDR44, MIR4437,
NKRF, SEPTIN6, AKAP14, RGPD3, SP3, DLX1, OR5M10, LRRC55, APLNR, SP5, LINC01124, STK26, RAP2C, RGPD4, LOC100130691, PDE11A, OR10V2P, OSBP, MIR3162, OR4D9, OR4D11, OR5AN1, SMARCA1, PRR32, TTN,
ARHGAP11B, MAP3K20, TCN1, DOCK11, KIAA1210, ECRG4, CT47A10, CT47A12, CT47A11, CT47A7, CT47A4, CT47A2, CT47A1, CT47A9, GLUD2, CT47A8, CT47B1, CT47A6, CT47A3, CT47A5, ATP11C, ST6GAL2, PLGLA, ZSWIM2, METAP1D,
MIR561, ITGA6, PRG3, PRG2, P2RX3, CNOT12, SSRP1, SLC5A7, GPC3, MBNL3, LOC285000, PATL1, STX3, CUL4B, FAM111A, DTX4, MPEG1, OR5A2, OR5A1, POU3F3, LINC01114, PANTR1, LINC01102, OR4D10, MRPS9,
FHL2, GPR45, TGFBRAP1, PHOSPHO2, CFAP210, PPIG, KLHL23, METTL5, SSB, RGPD4-DT, USP22, SLC25A43, CT45A5, UBR3, TFPI, C1GALT1C1, MCTS1, ITPRID2, NCKAP1, HAT1, CYBRD1, SLC43A3, SLC43A1, TIMM10, GLYATL1,
FAM111B, SH3RF3-AS1, GULP1, CERS6-AS1, SPC25, DHRS9, SH2D1A, THOC2, DCAF12L1, TSLIG2, FASTKD1, KLHL41, BBS5, PHOSPHO2-KLHL23, ITGA4, MYL9, DUSP19, RAB5IF, PPP1R1C, TGIF2-RAB5IF, SLA2, TGIF2

Gene set: DMS114
